Organism: Homo sapiens
Source: Harmonizome dataset Pathway Commons Protein-Protein Interactions
Set type: interacting protein
Association: protein-protein associations from low-throughput or high-throughput protein-protein interaction data
Measurement: association by data aggregation

Genes (149):
- ABRAXAS2 (abraxas 2, BRISC complex subunit)
- ACACB (acetyl-CoA carboxylase beta)
- ACSL3 (acyl-CoA synthetase long chain family member 3)
- AIP (AHR interacting HSP90 co-chaperone)
- AKAP8L (A-kinase anchoring protein 8 like)
- ALDH3A2 (aldehyde dehydrogenase 3 family member A2)
- AMOT (angiomotin)
- ANKHD1 (ankyrin repeat and KH domain containing 1)
- ANKRD28 (ankyrin repeat domain 28)
- ANKRD44 (ankyrin repeat domain 44)
- ANKRD52 (ankyrin repeat domain 52)
- APC (APC regulator of Wnt signaling pathway)
- APP (amyloid beta precursor protein)
- ARHGEF2 (Rho/Rac guanine nucleotide exchange factor 2)
- ATXN1 (ataxin 1)
- AURKA (aurora kinase A)
- BICD1 (BICD cargo adaptor 1)
- BICD2 (BICD cargo adaptor 2)
- BORA (BORA aurora kinase A activator)
- BTN1A1 (butyrophilin subfamily 1 member A1)
- C2CD5 (C2 calcium dependent domain containing 5)
- CACYBP (calcyclin binding protein)
- CEP192 (centrosomal protein 192)
- CEP97 (centrosomal protein 97)
- CETN1 (centrin 1)
- CETN2 (centrin 2)
- CETN3 (centrin 3)
- CHUK (component of inhibitor of nuclear factor kappa B kinase complex)
- CNOT1 (CCR4-NOT transcription complex subunit 1)
- CNOT10 (CCR4-NOT transcription complex subunit 10)
- COPA (coat protein complex I subunit alpha)
- CRLF3 (cytokine receptor like factor 3)
- CUL1 (cullin 1)
- DCTPP1 (dCTP pyrophosphatase 1)
- DICER1 (dicer 1, ribonuclease III)
- DNAAF10 (dynein axonemal assembly factor 10)
- DNAJB1 (DnaJ heat shock protein family (Hsp40) member B1)
- DNAJC11 (DnaJ heat shock protein family (Hsp40) member C11)
- DOCK6 (dedicator of cytokinesis 6)
- DOCK7 (dedicator of cytokinesis 7)
- DOCK8 (dedicator of cytokinesis 8)
- DPCD (deleted in primary ciliary dyskinesia homolog (mouse))
- DST (dystonin)
- ECH1 (enoyl-CoA hydratase 1)
- ELP1 (elongator acetyltransferase complex subunit 1)
- ENTR1 (endosome associated trafficking regulator 1)
- EPS8 (EGFR pathway substrate 8, signaling adaptor)
- ERLIN2 (ER lipid raft associated 2)
- F7 (coagulation factor VII)
- FABP3 (fatty acid binding protein 3)
- FAM193A (family with sequence similarity 193 member A)
- FBF1 (Fas binding factor 1)
- FBXW11 (F-box and WD repeat domain containing 11)
- FKBP5 (FKBP prolyl isomerase 5)
- GTF3C3 (general transcription factor IIIC subunit 3)
- HACL2 (2-hydroxyacyl-CoA lyase 2)
- HADHA (hydroxyacyl-CoA dehydrogenase trifunctional multienzyme complex subunit alpha)
- HECTD1 (HECT domain E3 ubiquitin protein ligase 1)
- HSPA4 (heat shock protein family A (Hsp70) member 4)
- HUWE1 (HECT, UBA and WWE domain containing E3 ubiquitin protein ligase 1)
- IGBP1 (immunoglobulin binding protein 1)
- IKBKE (inhibitor of nuclear factor kappa B kinase subunit epsilon)
- IPO11 (importin 11)
- IPO7 (importin 7)
- IPO9 (importin 9)
- KNTC1 (kinetochore associated 1)
- KRI1 (KRI1 homolog)
- KRR1 (KRR1 small subunit processome component)
- LATS1 (large tumor suppressor kinase 1)
- LATS2 (large tumor suppressor kinase 2)
- LPL (lipoprotein lipase)
- LRCH1 (leucine rich repeats and calponin homology domain containing 1)
- LRCH2 (leucine rich repeats and calponin homology domain containing 2)
- LRCH3 (leucine rich repeats and calponin homology domain containing 3)
- LRPPRC (leucine rich pentatricopeptide repeat containing)
- MAGED1 (MAGE family member D1)
- MAP4K4 (mitogen-activated protein kinase kinase kinase kinase 4)
- MCM6 (minichromosome maintenance complex component 6)
- MOB1A (MOB kinase activator 1A)
- MOB1B (MOB kinase activator 1B)
- MOB2 (MOB kinase activator 2)
- MTMR3 (myotubularin related protein 3)
- NEK4 (NIMA related kinase 4)
- NFATC4 (nuclear factor of activated T cells 4)
- NFKB2 (nuclear factor kappa B subunit 2)
- NFKBIE (NFKB inhibitor epsilon)
- NOTCH2 (notch receptor 2)
- NUDC (nuclear distribution C, dynein complex regulator)
- NUP85 (nucleoporin 85)
- OSBPL6 (oxysterol binding protein like 6)
- PDCD2 (programmed cell death 2)
- PFDN2 (prefoldin subunit 2)
- PFDN5 (prefoldin subunit 5)
- PFDN6 (prefoldin subunit 6)
- PLEKHG1 (pleckstrin homology and RhoGEF domain containing G1)
- PLK1 (polo like kinase 1)
- PPM1G (protein phosphatase, Mg2+/Mn2+ dependent 1G)
- PPP1R9A (protein phosphatase 1 regulatory subunit 9A)
- PPP1R9B (protein phosphatase 1 regulatory subunit 9B)
- PPP5C (protein phosphatase 5 catalytic subunit)
- PPP6C (protein phosphatase 6 catalytic subunit)
- PPP6R1 (protein phosphatase 6 regulatory subunit 1)
- PPP6R3 (protein phosphatase 6 regulatory subunit 3)
- PRKACA (protein kinase cAMP-activated catalytic subunit alpha)
- PRKDC (protein kinase, DNA-activated, catalytic subunit)
- PTHLH (parathyroid hormone like hormone)
- PTPN14 (protein tyrosine phosphatase non-receptor type 14)
- RAD21 (RAD21 cohesin complex component)
- RASSF2 (Ras association domain family member 2)
- RASSF5 (Ras association domain family member 5)
- RASSF8 (Ras association domain family member 8)
- RCN2 (reticulocalbin 2)
- REL (REL proto-oncogene, NF-kB subunit)
- RELA (RELA proto-oncogene, NF-kB subunit)
- RGPD4 (RANBP2 like and GRIP domain containing 4)
- RPN1 (ribophorin I)
- RUVBL2 (RuvB like AAA ATPase 2)
- SAV1 (salvador family WW domain containing protein 1)
- SEC16A (SEC16 homolog A, endoplasmic reticulum export factor)
- SH3GLB2 (SH3 domain containing GRB2 like, endophilin B2)
- SHCBP1 (SHC binding and spindle associated 1)
- SHKBP1 (SH3KBP1 binding protein 1)
- SHPRH (SNF2 histone linker PHD RING helicase)
- SKP1 (S-phase kinase associated protein 1)
- SLC39A7 (solute carrier family 39 member 7)
- SLX4IP (SLX4 interacting protein)
- SMC1A (structural maintenance of chromosomes 1A)
- SMC3 (structural maintenance of chromosomes 3)
- SNX18 (sorting nexin 18)
- SPAG9 (sperm associated antigen 9)
- SRPX (sushi repeat containing protein X-linked)
- STIP1 (stress induced phosphoprotein 1)
- STK3 (serine/threonine kinase 3)
- STK38L (serine/threonine kinase 38 like)
- STK4 (serine/threonine kinase 4)
- TBK1 (TANK binding kinase 1)
- TBKBP1 (TBK1 binding protein 1)
- TIPRL (TOR signaling pathway regulator)
- TMF1 (TATA element modulatory factor 1)
- TRIM41 (tripartite motif containing 41)
- TTC1 (tetratricopeptide repeat domain 1)
- TTF2 (transcription termination factor 2)
- TUBB6 (tubulin beta 6 class V)
- UBR5 (ubiquitin protein ligase E3 component n-recognin 5)
- USP10 (ubiquitin specific peptidase 10)
- USP44 (ubiquitin specific peptidase 44)
- USP49 (ubiquitin specific peptidase 49)
- WDCP (WD repeat and coiled coil containing)
- YARS2 (tyrosyl-tRNA synthetase 2)

Gene list: PPP6R2
protein phosphatase 6, regulatory subunit 2. Protein phosphatase regulatory subunits, such as SAPS2, modulate the activity of protein phosphatase catalytic subunits by restricting substrate specificity, recruiting substrates, and determining the intracellular localization of the holoenzyme. SAPS2 is a regulatory subunit for the protein phosphatase-6 catalytic subunit (PPP6C; MIM 612725) (Stefansson and Brautigan, 2006 [PubMed 16769727]).[supplied by OMIM, Nov 2010] (NCBI Entrez Gene Database, 9701)
Link: http://www.ncbi.nlm.nih.gov/gene/9701
